Gene set: PIWIL3
Species: Homo sapiens
Database: Harmonizome dataset Pathway Commons Protein-Protein Interactions
Description: piwi-like RNA-mediated gene silencing 3. This gene encodes a member of the PIWI subfamily of Argonaute family proteins. This subfamily of proteins contains a PAZ domain, found in proteins involved in RNA-mediated gene silencing, and a C-terminal Piwi domain. The encoded protein is thought to function in maintenance of germline cells. Multiple transcript variants encoding different isoforms have been found for this gene. [provided by RefSeq, Dec 2011] (NCBI Entrez Gene Database, 440822)
Link: http://www.ncbi.nlm.nih.gov/gene/440822
Set type: interacting protein
Association: protein-protein associations from low-throughput or high-throughput protein-protein interaction data
Measurement: association by data aggregation

Genes (1):
DICER1
